GO term: embryonic brain development
Species: Mus musculus
Database: Gene Ontology annotations
Description: The process occurring during the embryonic phase whose specific outcome is the progression of the brain over time, from its formation to the mature structure.
Identifier: GO:1990403
Parent terms: is a embryonic organ development
Aspect: biological process
Evidence codes: IBA biological aspect of ancestor; IDA direct assay; IEA electronic annotation; IGI genetic interaction; IMP mutant phenotype; ISO sequence orthology; ISS sequence or structural similarity

Genes annotated directly (29):
- Cntnap2 (contactin associated protein-like 2): involved in, IMP (part of in utero embryonic development; occurs in cortical plate) PMID:32879327
- Tubb2b (tubulin, beta 2B class IIB): acts upstream of or within, IMP (occurs in brain) PMID:21515572
- Megf8 (multiple EGF-like-domains 8): acts upstream of or within, IMP PMID:32203821
- Prickle1 (prickle planar cell polarity protein 1): involved in, IMP PMID:17868671
- Mir449a (microRNA 449a): acts upstream of or within, IGI with Mir34b PMID:24982181; IGI with Mir34c PMID:24982181; IGI with Mir449c PMID:24982181; IGI with Mir449b PMID:24982181
- Pcnt (pericentrin (kendrin)): acts upstream of or within, IMP (occurs in embryo) PMID:25220058
- Cdc40 (cell division cycle 40): involved in, ISS; IEA; ISO
- Rpl10 (ribosomal protein L10): involved in, ISS; ISO
- Wnt1 (WNT family member 1): involved in, IDA PMID:15121182
- Mir34b (microRNA 34b): acts upstream of or within, IGI with Mir34c PMID:24982181; IGI with Mir449a PMID:24982181; IGI with Mir449c PMID:24982181; IGI with Mir449b PMID:24982181
- Cc2d2a (coiled-coil and C2 domain containing 2A): acts upstream of or within, IMP (occurs in embryo) PMID:24947469
- Mir34c (microRNA 34c): acts upstream of or within, IGI with Mir34b PMID:24982181; IGI with Mir449a PMID:24982181; IGI with Mir449c PMID:24982181; IGI with Mir449b PMID:24982181
- Prickle2 (prickle planar cell polarity protein 2): involved in, IMP PMID:17868671
- Ctnnb1 (catenin beta 1): involved in, IMP PMID:11262227
- Ttbk2 (tau tubulin kinase 2): acts upstream of or within, IMP (occurs in embryo) PMID:21548880
- Ift140 (intraflagellar transport 140): acts upstream of or within, IMP (occurs in embryo) PMID:23469164
- Mir449c (microRNA 449c): acts upstream of or within, IGI with Mir34b PMID:24982181; IGI with Mir34c PMID:24982181; IGI with Mir449a PMID:24982181; IGI with Mir449b PMID:24982181
- Bloc1s2 (biogenesis of lysosomal organelles complex-1, subunit 2): involved in, IMP PMID:27719760
- Tra2b (transformer 2 beta): acts upstream of or within, IMP (occurs in brain) PMID:22194695
- En2 (engrailed 2): involved in, IGI with En1 (results in development of midbrain; results in development of hindbrain) PMID:7624797; IEA
- Rnf112 (ring finger protein 112): involved in, IMP PMID:26951452
- Tbc1d23 (TBC1 domain family, member 23): involved in, IMP PMID:28823707; IBA
- Med12 (mediator complex subunit 12): acts upstream of or within, IMP PMID:20589884
- Cdk20 (cyclin dependent kinase 20): acts upstream of or within, IMP (occurs in embryo) PMID:28817564
- En1 (engrailed 1): involved in, IMP (results in development of midbrain; results in development of hindbrain) PMID:7624797; IEA
- Tmem94 (transmembrane protein 94): acts upstream of or within, IMP PMID:30526868
- Mks1 (MKS transition zone complex subunit 1): acts upstream of or within, IMP (occurs in brain) PMID:23454480
- Mir449b (microRNA 449b): acts upstream of or within, IGI with Mir34b PMID:24982181; IGI with Mir34c PMID:24982181; IGI with Mir449a PMID:24982181; IGI with Mir449c PMID:24982181
- Ppil1 (peptidylprolyl isomerase (cyclophilin)-like 1): involved in, ISS; IEA; ISO

Shown not to apply (1):
- Mfsd2a (MFSD2 lysolipid transporter A, lysophospholipid): involved in, IMP PMID:30074985
